Organism: Homo sapiens
Source: Gene Ontology annotations
Aspect: cellular component
Evidence codes: IBA biological aspect of ancestor; IDA direct assay; NAS non-traceable author statement

Genes annotated directly (6):
- NOL11 (nucleolar protein 11): part of, IDA PMID:22916032; NAS PMID:22916032
- UTP15 (UTP15 small subunit processome component): part of, NAS PMID:22916032
- HEATR1 (HEAT repeat containing 1): part of, NAS PMID:22916032
- UTP4 (UTP4 small subunit processome component): part of, IDA PMID:22916032; NAS PMID:22916032; IBA
- WDR75 (WD repeat domain 75): part of, NAS PMID:22916032
- WDR43 (WD repeat domain 43): part of, NAS PMID:22916032

GO term: t-UTP complex
A protein complex that forms a subcomplex of the 90S preribosome and is required for the subsequent assembly of the rest of the preribosome. In S. cerevisiae, it is composed of Utp5p, Utp4p, Nan1p, Utp8p, Utp9p, Utp10 and Utp15p.
Identifier: GO:0034455
Synonyms: Nan1p-containing subcomplex of 90S preribosome
Parent terms: is a nuclear protein-containing complex; part of nucleolus
